Organism: Homo sapiens
Source: singleCellBase
Tissue: Neuruloids

Markers, PMID 31501559 (3):
STMN2, NEUROD4, ELAVL2

Cell type: Neural cells, Neuruloids
Subtypes: Early born neurons
Papers: Self-organizing neuruloids model developmental aspects of Huntington disease in the ectodermal compartment
